# Reduced brain glutamate level by MRS

Organism: Homo sapiens
Source: Human Phenotype Ontology gene annotations

An decrease in the level of glutamate (Glu) in the brain identified by magnetic resonance spectroscopy (MRS).

Genes with this phenotype in their diseases (2):
- GALC (galactosylceramidase): Infantile Krabbe disease (ORPHA:206436, frequent)
- PSAP (prosaposin): Infantile Krabbe disease (ORPHA:206436, frequent)

Identifier: HP:0031161
Parent terms: is a Abnormal metabolic brain imaging by MRS
